MGE_262, allen brain
Homo sapiens, Human Reference Atlas ASCT+B tables

Located in: cerebral cortex
Organ: allen brain
References: Siletti, Kimberly et al. 2022. "Transcriptomic diversity of cell types across the adult human brain." bioRxiv. https://doi.org/10.1101/2022.10.12.511898; https://doi.org/10.1101/2022.10.12.511898

Gene markers (4):
ADAMTS9-AS2, PIEZO2, RP1-35C21.2, SULF1
